Organism: Rattus norvegicus
Source: Gene Ontology annotations
Aspect: cellular component
Evidence codes: IBA biological aspect of ancestor; IC inferred by curator; IDA direct assay; IEA electronic annotation; ISO sequence orthology

Genes annotated directly (4):
- Eno1 (enolase 1): part of, IDA (part of synaptic membrane) PMID:15041191; IC PMID:7964722; IEA; IBA; 1 more
- Eno2 (enolase 2): part of, IDA (part of synaptic membrane) PMID:15041191; IEA; IBA
- Eno3 (enolase 3): part of, IEA; IBA
- Eno4 (enolase 4): part of, IEA

GO term: phosphopyruvate hydratase complex
A multimeric enzyme complex, usually a dimer or an octamer, that catalyzes the conversion of 2-phospho-D-glycerate to phosphoenolpyruvate and water.
Identifier: GO:0000015
Synonyms: enolase complex
Parent terms: is a catalytic complex; part of cytosol
